Organism: Homo sapiens
Source: Harmonizome dataset Rummagene Transcription Factor Associations 2026
Set type: transcription factor
Association: gene-transcription factor associations from automated text-mining of biomedical literature
Measurement: association by text-mining

Genes (46):
ADNP, AR, BHLHE22, CEBPA, E2F5, EGR1, ELK3, ERG, FOXO1, FOXR1, FOXR2, GLIS1, HIC1, HIVEP1, HOXC5, HOXC6, HOXD4, HOXD8, IRF9, KLF2, LHX3, MBD6, MSX1, NFATC4, NRF1,
PROP1, PRRX1, SHOX2, SLC2A4RG, SNAI2, TCF7L2, TWIST1, TWIST2, ZBTB17, ZNF101, ZNF175, ZNF319, ZNF414, ZNF597, ZNF600, ZNF618, ZNF688, ZNF768, ZNF771, ZNF786, ZSCAN16

Gene list: PMC12464728-HSR2-8-e71283-s008.pdf-353-ZNF335_ZNF335
Study: PMC12464728
